Gene set: MP_VISCERAL_VASCULAR_CONGESTION
Species: Mus musculus
Database: MSigDB 2026.2.Mm, Mammalian Phenotype Ontology
Description: obstruction of the normal flux of blood within the blood vessel network of the internal organs enclosed within the cavity of the body, such as the thoracic, abdominal, endocrine, and pelvic organs
Exact source: MP:0010017

Members (42):
Abca12, Abca3, Abca5, Ace2, Adipoq, Apela, Bag5, Casz1, Ccn3, Cxcr4, Dnm1l, Epas1, Epha3, Gbe1, Gnmt, Gys1, Hey2, Kras, Ldb3, Lif, Lpl, Mecom, Morf4l1, Myh10, Nos3,
Pdlim7, Pecam1, Pikfyve, Pnpla2, Ptger4, Ptgis, Rap1gds1, Runx2, Scn5a, Shc1, Slc14a2, Slit3, Spta1, Tfap2b, Th, Tmem38b, Trex1
